Organism: Homo sapiens
Source: DSigDB
Evidence: PubChem bioassay activity

Targets (3):
- ABCB1 (ATP binding cassette subfamily B member 1)
- HTT (huntingtin)
- NR1H4 (nuclear receptor subfamily 1 group H member 4): Potency 29.847 uM

Compound: ETOFYLLINE
